# PMC3049553__F1

Organism: Homo sapiens
Source: Harmonizome dataset PFOCR Pathway Figure Associations 2023
Set type: pathway

MAPK pathway activation in melanoma (Pathway Figure Optical Character Recognition, )

Genes (8):
- NRAS (NRAS proto-oncogene, GTPase)
- GRB2 (growth factor receptor bound protein 2)
- PTEN (phosphatase and tensin homolog)
- TYR (tyrosinase)
- GNAQ (G protein subunit alpha q)
- BRAF (B-Raf proto-oncogene, serine/threonine kinase)
- SRC (SRC proto-oncogene, non-receptor tyrosine kinase)
- MTOR (mechanistic target of rapamycin kinase)

Study: PMC3049553
Link: https://pfocr.wikipathways.org/figures/PMC3049553__F1.html
